# Colon CoCM-1 PDB:200075 CoCM-1 CRC65

Organism: Homo sapiens
Source: Enrichr library ProteomicsDB 2020
Set type: proteins with high abundance in a cell line or tissue by mass spectrometry
Resource: https://www.proteomicsdb.org/

Genes (334):
PRMT7, HPCAL1, STX2, QKI, LARP6, SSR1, UBE2L3, VMA21, SLC12A4, CYCS, PSPH, CCT2, PCNA, LGALS3, RABIF, GPNMB, ITGB6, ADAT1, CAPG, SREBF2, RPS6, COPS2, MPC2, DIP2C, NDEL1,
CNPY3, RPS20, TADA1, CASZ1, ENO3, MICALL2, SLC30A5, CCT4, INO80C, NSFL1C, ASB6, ATP6V1H, PSMC6, CYRIB, CLINT1, MSN, TOMM34, REST, TST, MAEA, WDTC1, TAGLN2, PSMA1, CSPP1, ANP32B,
JUND, SENP6, UBE2V2, HYPK, CCT6B, UBL3, JUN, USP40, RANGRF, ALKBH7, AP1AR, PITPNA, ATXN1L, FOXJ3, SGK3, WWP2, BARD1, CPNE1, ERO1B, MMUT, FBXO11, UTS2, KIAA0930, TMCO1, MYL6,
MAP3K2, ARPC3, ITGB8, ACTR2, ADAM17, WDR81, EIF2S1, TCF12, PIAS1, SETX, FBXL20, ZDHHC17, SAR1B, VAC14, CASP3, XDH, PRKAB1, ANKRD35, TBC1D25, B4GALT7, A2M, RPP25L, BCOR, VARS1, HRAS,
SPRYD7, NANP, TMEM59, GABARAPL1, ALDH2, RPS27, HSP90AB2P, EPC1, PLCL2, MCL1, RPS27L, TNRC18, DNAJC5, TRIM32, LDB1, RPL13, ID1, PSME1, POLR3F, AP3S1, HSPA8, SUMO2, EVI5, AHDC1, CYTH3,
NADK, CARD9, PHF12, PPID, EIF3K, TTF1, TTC21B, TCP1, SET, RPL31, SLC31A1, PURA, SLC23A2, ARHGEF10L, MARF1, IVNS1ABP, KRAS, SUMO3, MEA1, CCND3, GET3, LYST, EIF4E3, EIF3L, FHL3,
SNX14, SIK2, TAB2, STARD3, VAMP4, PDCD2, PEDS1, TNRC6C, DHRS13, FEZ2, TAF12, VCPIP1, LATS1, KDM6A, C9, NTAN1, TMSB4X, AKAP10, S100A4, EIF3J, SLC25A4, RPS11, VAMP8, RPS4X, RPL27,
CBFA2T2, APPBP2, FKBP1A, LRP1, RPL26, FKBP2, EIF3G, CBFB, ITIH3, STX17, ATP5F1A, RPL35, TMSB10, PGS1, MAPK7, ADSS2, PPP1R35, DLAT, CUL7, ERH, PDZD8, RNF220, TSPAN14, RPS25, KIDINS220,
TBC1D22B, SRSF3, ATF7, EIF4H, GNG7, STX7, TAGLN3, FCER1G, TMEM102, SLC9A8, RPSA, FAAP100, RPL36, PHF10, TPCN1, UBE3B, RANBP10, ADSS1, PFDN6, PTPRE, BAG6, PDP2, EIF1, VPS29, ELOC,
BMI1, MANSC1, STARD13, PSMB1, CARD11, MAPK8IP3, FIG4, FOSL2, NEB, CLASP2, OLA1, PPP2R5D, BROX, DCP2, RPL28, TBX3, SARS1, RGL2, THAP11, AHSG, E2F3, EIF2S3, ANP32E, TRPC4AP, PSMC5,
HSP90AB1, ZYG11B, EIF5A, FAM32A, LCP1, API5, POLR2M, CWC25, ABL2, PMM1, AHCY, NPC1L1, ZFP36L2, SPHK2, PPP1R11, NISCH, ABCG1, RPL22, ATP12A, FEM1B, SNRPD2, ATP6V1E1, CYRIA, CHMP4B, KIF3B,
DNAJA2, MAPKAPK2, OSTF1, POLI, PLXNA2, SNX12, SMAP1, RPS6KC1, TARBP1, SPG21, UBR3, RANBP9, ATP6V1B2, PPP2R1A, ARID5B, RHBDF2, LMTK2, ARRB2, HNRNPLL, UBE2N, ALOX5AP, WDR26, NME1, DYNC1I1, CROCC,
TRMT2A, TRERF1, TIMM8A, SP2, PPP1CC, PZP, VCP, NACA, MAPK15, ALDH3B1, RAN, PRDX4, ORMDL3, PPP2R2A, CLTA, GTF2IRD1, SH3BGRL, MTSS1, FXN, SNX9, UPF1, ITCH, PPP1CA, JAK1, CNNM3,
RHOT1, AGPAT4, ATP6V1F, FAU, UPRT, ZBTB2, NUP43, SNX3, YWHAG
